Organism: Homo sapiens
Source: Harmonizome dataset DISEASES Curated Gene-Disease Association Evidence Scores 2025
Set type: disease
Association: gene-disease associations by integrating evidence from manual literature curation
Measurement: association by literature curation

Genes (14):
- HGSNAT (heparan-alpha-glucosaminide N-acetyltransferase)
- IDS (iduronate 2-sulfatase)
- GUSB (glucuronidase beta)
- HYAL1 (hyaluronidase 1)
- ARSB (arylsulfatase B)
- IDUA (alpha-L-iduronidase)
- SUMF1 (sulfatase modifying factor 1)
- ARSK (arylsulfatase family member K)
- NAGLU (N-acetyl-alpha-glucosaminidase)
- SGSH (N-sulfoglucosamine sulfohydrolase)
- GLB1 (galactosidase beta 1)
- GALNS (galactosamine (N-acetyl)-6-sulfatase)
- GNS (glucosamine (N-acetyl)-6-sulfatase)
- VPS33A (VPS33A core subunit of CORVET and HOPS complexes)

Gene list: Mucopolysaccharidosis
A lysosomal storage disease that involves he accumulation of glycosaminoglycans in the tissues and their excretion in the urine. (Human Disease Ontology, DOID_12798)
